Organism: Mus musculus
Source: CellMarker 2.0
Tissue: Brain
Condition: normal

Marker genes (1):
- Tnc (tenascin C): experiment (PMID 33484631)

Cell type: Neonatal astrocyte, Brain
Papers: Changes in genome architecture and transcriptional dynamics progress independently of sensory experience during post-natal brain development. Cell 2021 (PMID 33484631)
